Pathway: esmolol pharmacodynamics pathway
Species: Rattus norvegicus
Database: Rat Genome Database Pathway Ontology annotations
Description: The pathway of esmolol-target interaction and of the biochemical or physiological responses to drug. The drug is a selective antagonist of beta adrenergic type 1 receptor. Genetic variations can cause differences in the response of the organism to the drug.
Identifier: PW:0002048
Parent terms: is a esmolol drug pathway
Evidence codes: ISO sequence orthology

Genes annotated directly: ISO from SMPDB (59):
- Abcc8 (ATP binding cassette subfamily C member 8)
- Abcc9 (ATP binding cassette subfamily C member 9)
- Adrb1 (adrenoceptor beta 1)
- Agtr1a (angiotensin II receptor, type 1a)
- Atp1a1 (ATPase Na+/K+ transporting subunit alpha 1)
- Atp1a2 (ATPase Na+/K+ transporting subunit alpha 2)
- Atp1a3 (ATPase Na+/K+ transporting subunit alpha 3)
- Atp1a4 (ATPase Na+/K+ transporting subunit alpha 4)
- Atp1b1 (ATPase Na+/K+ transporting subunit beta 1)
- Atp1b2 (ATPase Na+/K+ transporting subunit beta 2)
- Atp1b3 (ATPase Na+/K+ transporting subunit beta 3)
- Atp1b4 (ATPase Na+/K+ transporting family member beta 4)
- Atp2a2 (ATPase sarcoplasmic/endoplasmic reticulum Ca2+ transporting 2)
- Cacna1c (calcium voltage-gated channel subunit alpha1 C)
- Cacna1g (calcium voltage-gated channel subunit alpha1 G)
- Cacna1h (calcium voltage-gated channel subunit alpha1 H)
- Cacna2d2 (calcium voltage-gated channel auxiliary subunit alpha2delta 2)
- Cacnb1 (calcium voltage-gated channel auxiliary subunit beta 1)
- Calm1 (calmodulin 1)
- Chrm2 (cholinergic receptor, muscarinic 2)
- Dlg1 (discs large MAGUK scaffold protein 1)
- Fxyd2 (FXYD domain-containing ion transport regulator 2)
- Hcn4 (hyperpolarization activated cyclic nucleotide-gated potassium channel 4)
- Itpr1 (inositol 1,4,5-trisphosphate receptor, type 1)
- Kcna5 (potassium voltage-gated channel subfamily A member 5)
- Kcnd3 (potassium voltage-gated channel subfamily D member 3)
- Kcne1 (potassium voltage-gated channel subfamily E regulatory subunit 1)
- Kcne2 (potassium voltage-gated channel subfamily E regulatory subunit 2)
- Kcnh2 (potassium voltage-gated channel subfamily H member 2)
- Kcnip2 (potassium voltage-gated channel interacting protein 2)
- Kcnj11 (potassium inwardly-rectifying channel, subfamily J, member 11)
- Kcnj2 (potassium inwardly-rectifying channel, subfamily J, member 2)
- Kcnj3 (potassium inwardly-rectifying channel, subfamily J, member 3)
- Kcnj4 (potassium inwardly-rectifying channel, subfamily J, member 4)
- Kcnj5 (potassium inwardly-rectifying channel, subfamily J, member 5)
- Kcnj8 (potassium inwardly-rectifying channel, subfamily J, member 8)
- Kcnk1 (potassium two pore domain channel subfamily K member 1)
- Kcnq1 (potassium voltage-gated channel subfamily Q member 1)
- Mylk (myosin light chain kinase)
- Plcb1 (phospholipase C beta 1)
- Pln (phospholamban)
- Prkaca (protein kinase cAMP-activated catalytic subunit alpha)
- Prkar1a (protein kinase cAMP-dependent type I regulatory subunit alpha)
- Ryr2 (ryanodine receptor 2)
- Scn5a (sodium voltage-gated channel alpha subunit 5)
- Slc8a1 (solute carrier family 8 member A1)
- Snta1 (syntrophin, alpha 1)
- Sntb1 (syntrophin, beta 1)
- Sntb2 (syntrophin, beta 2)
- Tnnc1 (troponin C1, slow skeletal and cardiac type)
- Tnnc2 (troponin C2, fast skeletal type)
- Tnni1 (troponin I1, slow skeletal type)
- Tnni2 (troponin I2, fast skeletal type)
- Tnni3 (troponin I3, cardiac type)
- Tnnt1 (troponin T1, slow skeletal type)
- Tnnt2 (troponin T2, cardiac type)
- Tnnt3 (troponin T3, fast skeletal type)
- Tpm1 (tropomyosin 1)
- Tpm2 (tropomyosin 2)
